# inositol-2,4,5-triphosphate 5-phosphatase activity

Organism: Aspergillus nidulans FGSC A4
Source: Gene Ontology annotations
Aspect: molecular function
Evidence codes: IEA electronic annotation

Catalysis of the reaction: 1D-myo-inositol 2,4,5-trisphosphate + H2O = 1D-myo-inositol 2,4-bisphosphate + phosphate.

Genes annotated directly (1):
- ANIA_08288 (SacI domain and endonuclease/exonuclease/phosphatase family protein): enables, IEA

Identifier: GO:1990640
Parent terms: is a inositol trisphosphate phosphatase activity
